Organism: Homo sapiens
Source: Harmonizome dataset HMDB Metabolites of Enzymes
Set type: metabolite
Association: protein-metabolite associations by manual literature curation
Measurement: association by literature curation

Genes (34):
APOA1, APOA4, APOA5, APOB, APOC3, APOE, CD36, CEL, CES1, CETP, CPT1A, CPT1B, CPT2, DGAT1, DGAT2, LIPA, LIPC, LIPE, LIPF, LIPG, LPL, MGLL, MOGAT1, MOGAT2, MOGAT3,
MTTP, P4HB, PLB1, PNLIP, PNLIPRP1, PNLIPRP2, PNPLA3, PNPLA4, SLC27A1

Gene set: TG(24:1(15Z)/18:0/20:5(5Z,8Z,11Z,14Z,17Z))
Link: http://www.hmdb.ca/metabolites/HMDB51977
